Organism: Xenopus tropicalis
Source: Gene Ontology annotations
Aspect: molecular function
Evidence codes: IBA biological aspect of ancestor

Genes annotated directly: enables, IBA (12):
- akr1c1 (aldo-keto reductase family 1, member C1)
- akr1c2 (aldo-keto reductase family 1, member C2)
- akr1c3 (aldo-keto reductase family 1, member C3)
- akr1c4 (aldo-keto reductase family 1, member C4)
- akr1d1 (aldo-keto reductase family 1, member D1)
- LOC100490956
- LOC100494522 (aldo-keto reductase family 1 member C1 homolog)
- LOC101733893 (prostaglandin-E(2) 9-reductase-like)
- LOC116406435 (aldo-keto reductase family 1 member C15-like)
- LOC116409681 (aldo-keto reductase family 1 member C15-like)
- LOC734139 (novel aldo-keto reductase family 1 c (akr1c) protein)
- XB5895996 (provisional ortholog of carbonyl reductase 1)

GO term: ketosteroid monooxygenase activity
Catalysis of the reaction: O2 + NADPH + progesterone = H2O + NADP+ + testosterone acetate.
Identifier: GO:0047086
Parent terms: is a oxidoreductase activity, acting on paired donors, with incorporation or reduction of molecular oxygen, NAD(P)H as one donor, and incorporation of one atom of oxygen
